# DGKB

Organism: Homo sapiens
Source: miEAA, miRTarBase mature

microRNAs (7):
hsa-miR-495-3p, hsa-miR-7-2-3p, hsa-miR-7-1-3p, hsa-miR-95-5p, hsa-miR-5688, hsa-miR-3121-3p, hsa-miR-551b-5p
